Organism: Homo sapiens
Source: Enrichr library PFOCR Pathways 2023
Set type: genes read from a pathway figure of a published paper
Resource: https://pfocr.wikipathways.org/

Genes (43):
- AGFG1 (ArfGAP with FG repeats 1)
- BCL9 (BCL9 transcription coactivator)
- BCL9L (BCL9 like)
- CAT (catalase)
- CBS (cystathionine beta-synthase)
- CORO1A (coronin 1A)
- CTH (cystathionine gamma-lyase)
- EGFR (epidermal growth factor receptor)
- EIF2S1 (eukaryotic translation initiation factor 2 subunit alpha)
- FADD (Fas associated via death domain)
- FAS (Fas cell surface death receptor)
- GCLM (glutamate-cysteine ligase modifier subunit)
- GLS (glutaminase)
- GPX1 (glutathione peroxidase 1)
- HMGA1 (high mobility group AT-hook 1)
- HMGA1B
- HSF1 (heat shock transcription factor 1)
- HSPB1 (heat shock protein family B (small) member 1)
- JAM3 (junctional adhesion molecule 3)
- LDHA (lactate dehydrogenase A)
- LPCAT1 (lysophosphatidylcholine acyltransferase 1)
- MAK (male germ cell associated kinase)
- MAP3K11 (mitogen-activated protein kinase kinase kinase 11)
- MAP3K3 (mitogen-activated protein kinase kinase kinase 3)
- MAPK3 (mitogen-activated protein kinase 3)
- MMP1 (matrix metallopeptidase 1)
- MMP1A
- MTAP (methylthioadenosine phosphorylase)
- MTHFR (methylenetetrahydrofolate reductase)
- OCLN (occludin)
- PDHB (pyruvate dehydrogenase E1 subunit beta)
- PIK3R1 (phosphoinositide-3-kinase regulatory subunit 1)
- PLCG1 (phospholipase C gamma 1)
- POR (cytochrome p450 oxidoreductase)
- PRKAA2 (protein kinase AMP-activated catalytic subunit alpha 2)
- PRKCD (protein kinase C delta)
- PTPN2 (protein tyrosine phosphatase non-receptor type 2)
- RAF1 (Raf-1 proto-oncogene, serine/threonine kinase)
- SMARCA4 (SWI/SNF related BAF chromatin remodeling complex subunit ATPase 4)
- SOS1 (SOS Ras/Rac guanine nucleotide exchange factor 1)
- SP1 (Sp1 transcription factor)
- SRC (SRC proto-oncogene, non-receptor tyrosine kinase)
- SREBF1 (sterol regulatory element binding transcription factor 1)

Set: PMC7246457 F5
Study: PMC7246457
